GO term: positive regulation of meiotic cell cycle
Species: Rattus norvegicus
Database: Gene Ontology annotations
Description: Any process that activates or increases the frequency, rate or extent of progression through the meiotic cell cycle.
Identifier: GO:0051446
Synonyms: positive regulation of meiotic cell cycle progression; positive regulation of progression through meiotic cell cycle; up regulation of progression through meiotic cell cycle; up-regulation of progression through meiotic cell cycle; upregulation of progression through meiotic cell cycle
Parent terms: is a positive regulation of cell cycle; is a regulation of meiotic cell cycle; is a positive regulation of reproductive process
Regulates: positively regulates meiotic cell cycle
Child terms with annotated genes: positive regulation of meiotic nuclear division (20); cell cycle switching, mitotic to meiotic cell cycle (4); positive regulation of meiotic cell cycle phase transition (3); positive regulation of meiotic cell cycle process involved in oocyte maturation (10)
Aspect: biological process
Evidence codes: ISO sequence orthology

Genes annotated directly (3):
- Igf1r (insulin-like growth factor 1 receptor): involved in, ISO
- Insr (insulin receptor): involved in, ISO
- Lfng (LFNG O-fucosylpeptide 3-beta-N-acetylglucosaminyltransferase): acts upstream of or within, ISO

Further genes annotated to more specific terms (37):
Akap1 Aurka Camk2b Cdc20 Cdc25a Cdc25b Cdk1 Cdk2 Cdk7 Cpeb1 Dazl Dmrt1 Eif4g3 Gja1 Mapk15 Mastl Meioc Meiosin Msx1 Msx2 Npm2 Npr2 Ooep Ovol1 Piwil2
Plcb1 Prdm9 Prkar2a Rad51ap1 Rbm46 Sirt2 Spdya Stra8 Ube2b Wnt4 Wnt5a Ythdc2
